Organism: Rattus norvegicus
Source: Gene Ontology annotations
Aspect: cellular component
Evidence codes: IBA biological aspect of ancestor; IDA direct assay; IEA electronic annotation; ISO sequence orthology; ISS sequence or structural similarity

Genes annotated directly (10):
- Ropn1l (rhophilin associated tail protein 1-like): is active in, IBA | located in, IEA; ISO
- Arl13b (ARF like GTPase 13B): is active in, IBA | located in, IEA; ISO
- Dnai4 (dynein axonemal intermediate chain 4): located in, ISS; ISO
- Ropn1 (rhophilin associated tail protein 1): is active in, IBA | located in, IEA
- Ccdc40 (coiled-coil domain 40 molecular ruler complex subunit): is active in, IEA; ISO
- Drc4 (dynein regulatory complex subunit 4): is active in, ISO | located in, IEA; ISS; ISO
- Anxa1 (annexin A1): located in, ISS; ISO
- Iqub (IQ motif and ubiquitin domain containing): is active in, IBA | located in, IEA; ISO
- Gapdhs (glyceraldehyde-3-phosphate dehydrogenase, spermatogenic): located in, IDA PMID:17375205; IEA; ISO
- Adcy10 (adenylate cyclase 10): colocalizes with, ISS; IEA | located in, ISO

Genes annotated directly: located in, IEA (55):
- Lrrc46 (leucine rich repeat containing 46)
- Septin10 (septin 10)
- Lyzl4 (lysozyme-like 4)
- Calm3 (calmodulin 3)
- Dnhd1 (dynein heavy chain domain 1)
- Hydin (Hydin, axonemal central pair apparatus protein)
- Spata6 (spermatogenesis associated 6)
- Ttc29 (tetratricopeptide repeat domain 29)
- Drc2 (dynein regulatory complex subunit 2)
- Pmfbp1 (polyamine modulated factor 1 binding protein 1)
- Irgc (immunity related GTPase cinema)
- Calm2 (calmodulin 2)
- Spata19 (spermatogenesis associated 19)
- Dnah1 (dynein, axonemal, heavy chain 1)
- Dnah12 (dynein, axonemal, heavy chain 12)
- Cul3 (cullin 3)
- Tcp11 (t-complex 11)
- Dcdc2c (doublecortin domain containing 2C)
- Drc3 (dynein regulatory complex subunit 3)
- Septin12 (septin 12)
- Cfap65 (cilia and flagella associated protein 65)
- Morn5 (MORN repeat containing 5)
- Dnah14 (dynein axonemal heavy chain 14)
- Dld (dihydrolipoamide dehydrogenase)
- Dnah3 (dynein, axonemal, heavy chain 3)
- Cfap36 (cilia and flagella associated protein 36)
- Ccdc181 (coiled-coil domain containing 181)
- Spag6l (sperm associated antigen 6-like)
- Ccdc146 (coiled-coil domain containing 146)
- Rsph10b (radial spoke head 10 homolog B)
- Ak9 (adenylate kinase 9)
- Stard10 (StAR-related lipid transfer domain containing 10)
- Ift27 (intraflagellar transport 27)
- Spef2 (sperm flagellar and cilia associated 2)
- Dnah8 (dynein, axonemal, heavy chain 8)
- Dnaaf19 (dynein axonemal assembly factor 19)
- Septin2 (septin 2)
- Cby1 (chibby 1, beta catenin antagonist)
- Cibar1 (CBY1 interacting BAR domain containing 1)
- Cfap45 (cilia and flagella associated protein 45)
- Dnah7 (dynein, axonemal, heavy chain 7)
- Flacc1 (flagellum associated containing coiled-coil domains 1)
- Fscb (fibrous sheath CABYR binding protein)
- Odf1 (outer dense fiber of sperm tails 1)
- Mycbpap (Mycbp associated protein)
- Ttll1 (TTL family tubulin polyglutamylase complex subunit L1)
- Prkaca (protein kinase cAMP-activated catalytic subunit alpha)
- Adam15 (ADAM metallopeptidase domain 15)
- Tssk3 (testis-specific serine kinase 3)
- Calm1 (calmodulin 1)
- Septin7 (septin 7)
- Oaz3 (ornithine decarboxylase antizyme 3)
- Spag6 (sperm associated antigen 6)
- Cfap119 (cilia and flagella associated protein 119)
- Dnah6 (dynein, axonemal, heavy chain 6)

Genes annotated directly: located in, ISO (25):
- Actl7a (actin-like 7a)
- Brwd1 (bromodomain and WD repeat domain containing 1)
- Cd24 (CD24 molecule)
- Cep295nl (CEP295 N-terminal like)
- Cfap70 (cilia and flagella associated protein 70)
- Dnah11 (dynein, axonemal, heavy chain 11)
- Dnajb13 (DnaJ heat shock protein family (Hsp40) member B13)
- Dync2h1 (dynein cytoplasmic 2 heavy chain 1)
- Dync2li1 (dynein cytoplasmic 2 light intermediate chain 1)
- Gli2 (GLI family zinc finger 2)
- Havcr1 (hepatitis A virus cellular receptor 1)
- Hif1a (hypoxia inducible factor 1 subunit alpha)
- Intu (inturned planar cell polarity protein)
- Kif3a (kinesin family member 3a)
- Klc3 (kinesin light chain 3)
- Mak (male germ cell-associated kinase)
- Mkks (MKKS centrosomal shuttling protein)
- Nphp1 (nephrocystin 1)
- Odf4 (outer dense fiber of sperm tails 4)
- Oxct2b (3-oxoacid CoA transferase 2B)
- Pcnt (pericentrin)
- Saxo1 (stabilizer of axonemal microtubules 1)
- Spa17 (sperm autoantigenic protein 17)
- Spef1 (sperm flagellar and cilia associated 1)
- Tssk1b (testis-specific serine kinase 1B)

Genes annotated directly: located in, IEA; ISO (21):
- Acta2 (actin alpha 2, smooth muscle)
- Akap3 (A-kinase anchoring protein 3)
- Bbs1 (Bardet-Biedl syndrome 1)
- Bbs4 (Bardet-Biedl syndrome 4)
- Cabyr (calcium binding tyrosine phosphorylation regulated)
- Camsap3 (calmodulin regulated spectrin-associated protein family, member 3)
- Cep89 (centrosomal protein 89)
- Daam1 (dishevelled associated activator of morphogenesis 1)
- Dnah2 (dynein, axonemal, heavy chain 2)
- Dnah9 (dynein, axonemal, heavy chain 9)
- Ift20 (intraflagellar transport 20)
- Ift88 (intraflagellar transport 88)
- Mlf1 (myeloid leukemia factor 1)
- Pafah1b1 (platelet-activating factor acetylhydrolase 1b, regulatory subunit 1)
- Pkd1 (polycystin 1, transient receptor potential channel interacting)
- Rsph1 (radial spoke head component 1)
- Rsph9 (radial spoke head component 9)
- Septin4 (septin 4)
- Slc9c1 (solute carrier family 9 member C1)
- Tssk4 (testis-specific serine kinase 4)
- Wdr19 (WD repeat domain 19)

Genes annotated directly: is active in, IBA | located in, ISO (4):
- Bbs2 (Bardet-Biedl syndrome 2)
- Cep20 (centrosomal protein 20)
- Ift46 (intraflagellar transport 46)
- Tsga10 (testis specific 10)

Genes annotated directly: located in, ISS; IEA; ISO (7):
- Akap4 (A-kinase anchoring protein 4)
- Cabs1 (calcium binding protein, spermatid associated 1)
- Dnah5 (dynein, axonemal, heavy chain 5)
- Dnali1 (dynein, axonemal, light intermediate chain 1)
- Drc9 (dynein regulatory complex subunit 9)
- Scnn1a (sodium channel epithelial 1 subunit alpha)
- Sord (sorbitol dehydrogenase)

Genes annotated directly: is active in, IBA (6):
Arl13a, Catsperg, Drc7, Wdr54, Cfap161, Mns1

Genes annotated directly: located in, ISS (4):
- Saxol1 (stabilizer of axonemal microtubules like 1)
- Ldhc (lactate dehydrogenase C)
- Cfap206 (cilia and flagella associated protein 206)
- Cfap300 (cilia and flagella associated protein 300)

Shown not to apply (1):
- Dnaaf5 (dynein, axonemal, assembly factor 5): located in, ISO

Further genes annotated to more specific terms (221):
AABR07063281.1, Abhd2, Ace, Adam32, Adcy3, Adgb, Ak1, Ak2, Ak7, Ak8, Akap14, Akap9, Atg16l1, Atp1a1, Atp1a4, Atp1b1, Atp1b3, Atp2b4, Bbof1, C1h11orf42, Cabcoco1, Catsper1, Catsper2, Catsper3, Catsper4,
Catsperb, Catsperd, Catspere, Catsperh, Catspert, Catsperz, Cby3, Ccdc172, Ccdc34, Ccdc38, Ccdc39, Ccdc42, Ccr6, Cd52, Cd55, Cetn1, Cetn2, Cfap107, Cfap126, Cfap141, Cfap144, Cfap20, Cfap210, Cfap221, Cfap251,
Cfap276, Cfap43, Cfap52, Cfap53, Cfap57, Cfap58, Cfap61, Cfap68, Cfap69, Cfap74, Cfap77, Cfap90, Cfap95, Cimap1a, Cimip2a, Cimip2b, Cimip2c, Cimip4, Clpsl2, Clxn, Cnbd2, Crocc, Cst11, Ct55, Ctsh,
Ddx6, Defb1, Dnah10, Dnah17, Dnai1, Dnai2, Drc1, Drc5, Drc8, Drd2, Dusp21, Dusp3, Dynlt2, Dynlt4, Efcab6, Efcab9, Efhb, Efhc1, Efhc2, Enkur, Eno4, Eppin, Fhad1, Fsip2, Gabarap,
Garin2, Gk2, Gnal, Grk3, Gstm5, Hk1, Hsp90aa1, Hspd1, Hvcn1, Hyal3, Ift172, Ift81, Il4i1, Katnip, Kcnu1, Kif2a, Kif9, Ldha, Lrrc23, Lyzl6, Marcks, Met, Mroh2b, Nek5, Nherf1,
Nme5, Nme7, Nme8, Nsun7, Odad1, Odad3, Odad4, Odf2, Omp, Pacrg, Pde1a, Pfkm, Pgk2, Pierce1, Pierce2, Ppp3cc, Ppp3r2, Psma6, Ptchd3, Qrich2, Rabl2, Ran, Rap1a, Rdh12, Rho,
Ribc1, Ribc2, Rnf38, Rpgr, Rsph4a, Rsph6a, Saxo2, Saxo4, Septin6, Slc22a14, Slc26a3, Slc26a6, Slc26a8, Slc9b1, Slc9b2, Slco6c1, Slirp, Sowahc, Spaca3, Spaca5, Spaca9, Spag16, Spag8, Spata18, Spata3,
Spata33, Spata7, Spmip10, Spmip11, Spmip5, Spmip6, Spmip8, Spmip9, Sqstm1, Ssx1, Tacr1, Tacr2, Tacr3, Tbc1d21, Tcp11x2, Tekt1, Tekt2, Tekt3, Tekt4, Tekt5, Tektip1, Tektl1, Tex55, Tle6, Tmem232,
Tomm20, Tssk6, Ttll3, Ttll8, Tuba1a, Tubb1, Tubb2a, Tubb2b, Tubb3, Tubb4a, Tubb4b, Tubb5, Tubb6, Txndc2, Txndc8, Unc119b, Usp26, Vdac2, Vps13a, Wbp2nl, Zmynd12

GO term: motile cilium
A cilium which may have a variable arrangement of axonemal microtubules and also contains molecular motors. It may beat with a whip-like pattern that promotes cell motility or transport of fluids and other cells across a cell surface, such as on epithelial cells that line the lumenal ducts of various tissues; or they may display a distinct twirling motion that directs fluid flow asymmetrically across the cellular surface to affect asymmetric body plan organization. Motile cilia can be found in single as well as multiple copies per cell.
Identifier: GO:0031514
Synonyms: motile cilia
Parent terms: is a cilium
Child terms with annotated genes: 9+0 motile cilium (6); 9+2 motile cilium (301)
